Gene list: Usher syndrome type 2 ORPHA:231178
Species: Homo sapiens
Database: Enrichr library Orphanet Augmented 2021
Set type: genes associated with a disease
Resource: http://www.orphadata.org/

Genes (105):
ABCC8, ACTL6B, ADCY1, ADGRA1, ADGRV1, AMER2, ANKS1B, AP3B2, ARFGEF3, ASTN1, ATP1B2, ATP2B2, BRSK2, BSN, CACNA1B, CACNA1D, CCDC40, CELF3, CELF5, CHRNA4, CNTN2, CNTNAP2, CNTNAP5, COBL, CTNNA2,
CTNND2, DGCR5, DLG2, DPYSL5, ERC2, FAM135B, FAXC, FRRS1L, FUT9, GABRG2, GAD2, GARNL3, GPR179, GREB1, GRIA2, GRIN2B, GRM7, INTU, KCNB1, KCNC1, KCNJ10, KIF1A, KIF1B, KSR2, LONRF2,
LRP2, LRRTM4, MAGI2, MAPK4, MAPK8IP2, MAPT, MMD2, MYO7A, NCAN, NOL4, NOS1AP, NRXN1, PAK5, PCDH15, PCLO, PDZD7, PHYHIPL, PLEKHH1, POU6F2, PPFIA2, PPP1R9A, PTPRT, RIMS2, RNFT2, RPS6KL1,
SCG3, SCRT1, SHANK2, SLC12A5, SLC1A2, SLC38A3, SLC6A1, SLC8A2, SLCO1A2, SNAP91, SPIRE2, SRCIN1, SRGAP3, SRRM4, ST8SIA3, STMN4, STXBP5L, SVOP, SYNPR, SYP, TNR, TRPM3, TTBK1, TTYH1, UNC13A,
UNC79, UNC80, USH2A, WHRN, WNK2
